# large lymphoid organs

Organism: Mus musculus
Source: Mouse Genome Informatics, Mammalian Phenotype annotations of single-gene genotypes

increased size of lymphatic tissues

Genes whose perturbation gives this phenotype (3):
- Elf4 (E74 like ETS transcription factor 4): Elf4<tm1Nim>/Elf4<tm1Nim> PMID:12387738
- Ryr2 (ryanodine receptor 2, cardiac): Ryr2<tm1.1Hnis>/Ryr2<tm1.1Hnis> PMID:25087098
- Sharpin (SHANK-associated RH domain interacting protein): Sharpin<cpdm>/Sharpin<cpdm> PMID:8774148

Further genes annotated to more specific terms (31):
- Ptprcap (protein tyrosine phosphatase receptor type C polypeptide-associated protein)
- Kmt2a (lysine (K)-specific methyltransferase 2A)
- Fas (Fas cell surface death receptor)
- Fen1 (flap structure specific endonuclease 1)
- Ppm1d (protein phosphatase 1D magnesium-dependent, delta isoform)
- Fasl (Fas ligand)
- Stard13 (StAR related lipid transfer domain containing 13)
- Nfkb1 (nuclear factor of kappa light polypeptide gene enhancer in B cells 1, p105)
- Mtus1 (mitochondrial tumor suppressor 1)
- Ppp5c (protein phosphatase 5, catalytic subunit)
- Cdkn2b (cyclin dependent kinase inhibitor 2B)
- Il12rb2 (interleukin 12 receptor, beta 2)
- Chd2 (chromodomain helicase DNA binding protein 2)
- Foxo3 (forkhead box O3)
- Ung (uracil DNA glycosylase)
- Tcim (transcriptional and immune response regulator)
- Csf2 (colony stimulating factor 2 (granulocyte-macrophage))
- Pten (phosphatase and tensin homolog)
- Tom1l2 (target of myb1-like 2 (chicken))
- Il2ra (interleukin 2 receptor, alpha chain)
- Peli1 (pellino 1)
- Otud7b (OTU domain containing 7B)
- Clspn (claspin)
- Traf3ip2 (TRAF3 interacting protein 2)
- Tbk1 (TANK-binding kinase 1)
- Tinf2 (Terf1 (TRF1)-interacting nuclear factor 2)
- Igh (immunoglobulin heavy chain complex)
- Rc3h1 (RING CCCH (C3H) domains 1)
- Hmga1 (high mobility group AT-hook 1)
- Cdkn2c (cyclin dependent kinase inhibitor 2C)
- Trex1 (three prime repair exonuclease 1)

Identifier: MP:0002220
Synonyms: increased lymphoid organs size
Parent terms: is a abnormal lymph organ size
Child terms with annotated genes: lymphoid hyperplasia (31)
